Decreased Bone Mineral Density (MP:0000063)
Mus musculus, Enrichr library KOMP2 Mouse Phenotypes 2022

Set type: genes associated with a phenotype
Resource: https://www.mousephenotype.org/

Genes (247):
Abcd3, Ackr5, Acp2, Acsbg2, Actr8, Adam32, Adarb2, Adgrd1, Adgrf5, Adnp2, Agl, Akap7, Akt2, Aktip, Aldh1l1, Aldh2, Aldh3b1, Aldob, Alg13, Ankrd11, Aplp2, Aptx, Aqp1, Arhgef4, Arl4d,
Arv1, Atg4a, Atp8b1, Bach2, Baz2b, Bbs5, Bcap29, Bcorl1, Bola1, Brpf1, Camk1d, Camsap3, Catsperz, Cbr3, Cdc37l1, Cep135, Cep19, Cers5, Cgrrf1, Chd2, Cisd2, Clic5, Clpp, Clrn2, Clvs1,
Cnep1r1, Cog4, Crispld2, Cul7, Cxcl1, Cxxc4, Cyp17a1, Cyp27b1, Dennd5b, Dguok, Dhx40, Dnase1l2, Dnd1, Dock2, Dpp8, Duoxa2, Dyrk1b, Edem3, Efna1, Eif4g2, Elk4, Enpp4, Erlin1, Esr2, Esrp1,
Etv6, Fabp12, Fancl, Farsa, Fbxo11, Fbxo38, Fdxacb1, Flnb, Foxk2, Foxo3, Fshr, Fundc1, G2e3, Gabrg2, Gas7, Ghrh, Ghrhr, Gna11, Gpr39, Gpr61, Grin2d, Gse1, Gsg1l, Hdac8, Hectd3,
Herc1, Hook3, Ikzf5, Il17rd, Il2ra, Iqgap1, Iqsec3, Itch, Jade2, Kbtbd8, Kcnc3, Kcne1, Kcnj16, Kctd1, Kiss1r, Klhl9, Kmt2a, Krt77, Krtap17-1, Kti12, Lancl3, Lepr, Letmd1, Lmod3, Mavs,
Mc3r, Mccc2, Mcmbp, Med10, Miga2, Minar2, Mllt6, Mmaa, Mogs, Mrpl58, Msh5, Myh1, Myo1d, Myo6, Myo7a, Nbeal2, Nbr1, Ncald, Ndrg1, Ndufa10, Negr1, Nhlh2, Myc, Npy2r, Nucb1,
Odad3, P3h1, Park7, Parvb, Pcnx2, Pebp1, Peds1, Pepd, Pfkfb3, Phex, Phldb1, Pink1, Pkd2l2, Pkp4, Plcg2, Postn, Ppp2r2a, Ppp4r3b, Prdm14, Prkab1, Prpf6, Prss2, Prss50, Pstpip2, Ptchd1,
Pxylp1, Pycr2, Rab28, Rab3ip, Rbm45, Rbpms2, Rhbdf2, Rnase10, Rnf10, Rnf169, Rrbp1, Rwdd2a, Sack1g, Sdsl, Septin5, Serinc3, Sfrp1, Sfrp2, Sh3gl2, Slc20a2, Slc25a21, Slc29a1, Slc38a10, Slc40a1, Slc47a2,
Slc5a5, Slc9a4, Smoc2, Sms, Sparc, Spata22, Spidr, Stag3, Stard3nl, Syce1, Syce2, Syn3, Tacr3, Tatdn3, Tbc1d16, Tenm4, Terf2ip, Tex2, Tex38, Tmod2, Tnks, Tnrc6b, Tox, Tram2, Trib1,
Trim37, Trip13, Trpc3, Tspan13, Ttc28, Tut4, Txnip, U2surp, Ube2d3, Ube2j1, Ube2j2, Ube3c, Ufm1, Uhrf2, Usp51, Usp53, Wbp2, Wdr45, Wnt10b, Ythdc2, Zbtb45, Zc3h12c
